Organism: Xenopus tropicalis
Source: Alliance of Genome Resources disease annotations
Evidence codes: IEA electronic annotation

Associated genes (1):
- ptprq (protein tyrosine phosphatase receptor type Q): implicated via orthology, IEA based on PTPRQ (Hsa)

Disease: autosomal dominant nonsyndromic deafness 73
An autosomal dominant nonsyndromic deafness that has material basis in heterozygous mutation in the PTPRQ gene on chromosome 12q21.
Identifier: DOID:0080269
Synonyms: autosomal dominant deafness 73; DFNA73; HEARING LOSS, AUTOSOMAL DOMINANT 73
Parent terms: is a autosomal dominant nonsyndromic deafness
